Erythrokeratodermia variabilis ichthyosis
Homo sapiens, Enrichr library Rare Diseases AutoRIF ARCHS4 Predictions

Set type: genes associated with a disease
Resource: https://amp.pharm.mssm.edu/geneshot/

Genes (200):
A2ML1, AADACL2, AADACL3, ABCA12, ADGRF4, AHNAK2, ALDH3B2, ALOX12B, ALOXE3, ALS2CL, ANXA8, ANXA8L1, AQP3, ASPRV1, AWAT2, BNC1, BPIFC, C1orf116, CALML3, CALML5, CAPNS2, CARD18, CASP14, CBLC, CDH3,
CDSN, CERS3, CLCA2, CLDN1, CLTB, CNFN, COL17A1, CRCT1, CRYBG2, CST6, CSTA, CTC-518B2.8, CWH43, DCD, DEFB4A, DEFB4B, DGAT2L6, DMKN, DSC1, DSC2, DSC3, DSG1, DSG3, DSP, DUOXA1,
DUSP7, ELOVL3, EPHX3, EPS8L1, EVPL, FAM25A, FAT2, FERMT1, FGFBP1, FLG, FLG2, FOXN1, GJB2, GJB3, GJB4, GJB5, GJB6, GLTP, GPR87, GRHL3, HR, IFFO2, IL20RB, IL36G, IL36RN,
IL37, IRF6, IVL, JUP, KCNK7, KCTD11, KLF5, KLK10, KLK13, KLK5, KLK7, KLK8, KPLCE, KPRP, KRT1, KRT10, KRT14, KRT15, KRT16, KRT16P3, KRT17, KRT2, KRT27, KRT5, KRT6A,
KRT6B, KRT6C, KRT75, KRT77, KRT78, KRT79, KRTDAP, LAD1, LAMA3, LAMB3, LAMC2, LCE1A, LCE1B, LCE1C, LCE1E, LCE1F, LCE2A, LCE2B, LCE2C, LCE2D, LCE3D, LCE5A, LCE6A, LGALS7, LGALS7B,
LORICRIN, LY6D, LY6G6C, LYPD3, MICALL1, NCCRP1, NDRG1, NECTIN1, PERP, PGLYRP3, PGLYRP4, PI3, PKP1, PKP3, PLA2G2F, PLA2G4E, PLA2G4F, PLCH2, PM20D1, PNLIPRP3, POF1B, PPL, PPP1R13L, PROM2, PSAPL1,
PSORS1C2, PTHLH, RAB25, RARG, RHCG, RHOD, RNF39, RP1-20N18.10, S100A14, S100A7, S100A7A, SACK1B, SACK1C, SACK1G, SACK1H, SBSN, SCEL, SDC1, SERINC2, SERPINA12, SERPINB12, SERPINB13, SERPINB4, SERPINB5, SERPINB7,
SFN, SLC10A6, SLURP1, SOX15, SPINK5, SPRR1A, SPRR1B, SPRR2A, SPRR2B, SPRR2D, SPRR2E, SPRR2F, SPRR2G, SPRR4, SULT2B1, TACSTD2, TGM1, TGM3, TINAGL1, TMPRSS11D, TNS4, TP63, TRIM29, WFDC5, ZNF750
